microRNA set: STIM1
Species: Homo sapiens
Database: miEAA, miRTarBase mature

microRNAs (31):
- hsa-let-7b-5p
- hsa-miR-1180-3p
- hsa-miR-1226-5p
- hsa-miR-1231
- hsa-miR-1270
- hsa-miR-1304-5p
- hsa-miR-155-5p
- hsa-miR-17-3p
- hsa-miR-185-3p
- hsa-miR-185-5p
- hsa-miR-1914-3p
- hsa-miR-3184-5p
- hsa-miR-3650
- hsa-miR-423-5p
- hsa-miR-4638-5p
- hsa-miR-4683
- hsa-miR-4711-3p
- hsa-miR-4778-3p
- hsa-miR-5194
- hsa-miR-620
- hsa-miR-6734-5p
- hsa-miR-6738-5p
- hsa-miR-6776-5p
- hsa-miR-6783-5p
- hsa-miR-6793-3p
- hsa-miR-6834-5p
- hsa-miR-6850-3p
- hsa-miR-6861-5p
- hsa-miR-6875-3p
- hsa-miR-769-3p
- hsa-miR-8055
